atelosteogenesis
Rattus norvegicus, Alliance of Genome Resources disease annotations

An osteochondrodysplasia that is characterized by specific patterns of aplasia/hypoplasia of humeri, femora, spine in newborns.

Identifier: DOID:0050648
Parent terms: is a spinal disease; is a osteochondrodysplasia
Evidence codes: IEA electronic annotation

Associated genes (2):
- Flnb (filamin B): implicated via orthology, IEA based on FLNB (Hsa)
- Slc26a2 (solute carrier family 26 member 2): implicated via orthology, IEA based on SLC26A2 (Hsa)
